regulation of osteoblast differentiation
Homo sapiens, Harmonizome dataset GO Biological Process Annotations 2023

Any process that modulates the frequency, rate or extent of osteoblast differentiation. (Gene Ontology, GO_0045667)

Link: http://amigo.geneontology.org/amigo/term/GO_0045667
Set type: biological process
Association: gene-biological process associations from curated gene annotations
Measurement: association by literature curation

Genes (86):
NELL1, IL6ST, NPNT, NOCT, BMPR2, TP63, CRIM1, ACVR2B, TMEM119, PTCH1, SOX9, DDX5, PRKD1, ZHX3, BAMBI, MEN1, BMP7, SCUBE3, TENT5A, PPP3CA, TNFAIP6, RANBP3L, IL6, TNN, FBXO5,
NOTCH1, CITED1, LRP5, TWIST2, PRKACA, SUFU, REST, TMEM64, IFITM1, RORB, BMP4, BMP6, LRP3, LTF, SOX11, FGF23, DDR2, BMPR1A, SMAD6, BMPR1B, FERMT2, ATRAID, CTNNBIP1, PTK2, GDF10,
WWTR1, LIMD1, TWIST1, ACVR1, FGFR2, HEMGN, RIOX1, PPARG, DNAI3, CCNA2, WNT7B, SNAI2, CHRD, TMEM53, CDK6, IL6R, HGF, GREM1, ATF4, FFAR4, FBN2, SKI, YAP1, SUCO, HDAC9,
CCN4, RUNX2, TRPM4, WNT4, MEF2C, NBR1, IGF1, SEMA4D, NOG, ACVR2A, SMOC1
